Disease: Raine Syndrome
Species: Rattus norvegicus
Database: Rat Genome Database disease ontology annotations
Identifier: DOID:9000666
Synonyms: CSOCC; lethal osteosclerotic bone dysplasia; RNS; sclerosing osteomalacia with cerebral calcification
Parent terms: is a osteomalacia; is a microcephaly; is a calcinosis; is a osteosclerosis; is a cleft palate; is a Multiple Abnormalities; is a orbital disease
Evidence codes: ISO sequence orthology

Genes annotated directly (1):
- Fam20c (FAM20C, golgi associated secretory pathway kinase): ISO from CTD; ISO from OMIM; ISO from ClinVar PMID:17576681; 1 more
